# steroid hormone binding

Organism: Canis lupus familiaris
Source: Gene Ontology annotations
Aspect: molecular function
Evidence codes: IEA electronic annotation

Binding to a steroid hormone.

Genes annotated directly (3):
- GPER1 (G protein-coupled estrogen receptor 1): enables, IEA
- NR3C1 (nuclear receptor subfamily 3 group C member 1): enables, IEA
- SULT2B1 (sulfotransferase family 2B member 1): enables, IEA

Identifier: GO:1990239
Parent terms: is a steroid binding; is a hormone binding
